Organism: Homo sapiens
Source: Enrichr library CellMarker 2024
Set type: marker genes of a cell type
Resource: http://bio-bigdata.hrbmu.edu.cn/CellMarker/

Genes (23):
CD44, CHEK1, ICAM1, BEX1, PLK1, POU5F1, KIT, ANPEP, NANOG, CD24, BIRC5, KLF8, GPC3, PROM1, SOX9, AFP, THY1, KRT19, EPCAM, NCAM1, SOX2, CXCR4, PTPRC

Gene set: Cancer Stem Cell Liver Human
